Disease: hepatoblastoma
Species: Rattus norvegicus
Database: Rat Genome Database disease ontology annotations
Description: A malignant neoplasm occurring in young children, primarily in the liver, composed of tissue resembling embryonal or fetal hepatic epithelium, or mixed epithelial and mesenchymal tissues. (Stedman, 25th ed)
Identifier: DOID:687
Synonyms: HBL; hepatoblastomas
Parent terms: is a liver cancer; is a Complex and Mixed Neoplasms
Evidence codes: IEP expression pattern; ISO sequence orthology

Genes annotated directly (39):
- Abcb4 (ATP binding cassette subfamily B member 4): ISO from ClinVar PMID:25741868
- Apc (APC regulator of WNT signaling pathway): ISO from ClinVar PMID:1316610
- Apoa1 (apolipoprotein A1): ISO PMID:27974108
- Arid1a (AT-rich interaction domain 1A): ISO from ClinVar PMID:22009941
- Arsl (arylsulfatase L): ISO from ClinVar PMID:16199547
- Axin2 (axin 2): ISO PMID:11809809
- Cdh1 (cadherin 1): ISO PMID:16465411
- Cldn1 (claudin 1): severity, IEP PMID:16647953
- Col7a1 (collagen type VII alpha 1 chain): ISO from ClinVar PMID:28492532
- Ctnnb1 (catenin beta 1): ISO from ClinVar PMID:10398436; ISO PMID:10398436; ISO from CTD PMID:21237236
- Dhcr7 (7-dehydrocholesterol reductase): ISO from ClinVar PMID:25741868
- Dis3l2 (DIS3-like 3'-5' exoribonuclease 2): ISO from ClinVar PMID:28492532
- Dock8 (dedicator of cytokinesis 8): ISO from ClinVar PMID:28492532
- Dpep1 (dipeptidase 1): ameliorates, ISO PMID:31541079
- Drosha (drosha ribonuclease III): ISO from ClinVar PMID:25741868
- Ep300 (EP300 lysine acetyltransferase): ISO from ClinVar PMID:28492532
- Fancd2 (FA complementation group D2): ISO from ClinVar PMID:25741868
- Fas (Fas cell surface death receptor): ISO PMID:10398166; ISO from ClinVar PMID:28492532
- Fh (fumarate hydratase): ISO from ClinVar PMID:25741868
- Flna (filamin A): ISO from ClinVar PMID:28492532
- Gli3 (GLI family zinc finger 3): ISO from ClinVar PMID:25741868
- Gpc3 (glypican 3): ISO PMID:23530909
- Igf2 (insulin-like growth factor 2): ISO from CTD PMID:23958494
- Jag1 (jagged canonical Notch ligand 1): ISO from ClinVar PMID:25741868
- Mir193a (microRNA 193a): exacerbates, ISO PMID:31541079
- Mir21 (microRNA 21): ISO PMID:27601233
- Mir34a (microRNA 34a): severity, ISO PMID:27046304
- Mki67 (marker of proliferation Ki-67): ameliorates, ISO PMID:31541079
- Nap1l1 (nucleosome assembly protein 1-like 1): ISO PMID:12935928
- Pcna (proliferating cell nuclear antigen): ISO from CTD PMID:11560253
- Ren (renin): ISO from ClinVar PMID:25741868
- Sall1 (spalt-like transcription factor 1): ISO PMID:23822878
- Sall4 (spalt-like transcription factor 4): ISO PMID:23822878
- Slx4 (SLX4 structure-specific endonuclease subunit): ISO from ClinVar PMID:25741868
- Smo (smoothened, frizzled class receptor): ISO PMID:21159571
- Spop (speckle type BTB/POZ protein): ISO PMID:24912477
- Tgfa (transforming growth factor alpha): ISO from CTD PMID:11560253
- Tp53 (tumor protein p53): ISO from ClinVar PMID:12826609
- Zfhx3 (zinc finger homeobox 3): ISO PMID:33368532

Genes annotated directly: ISO from ClinVar (9):
Ext2, Fah, Frmpd1, Mutyh, Ndrg4, Nynrin, Recql, Rhbdf2, Tgfbr2
